Organism: Homo sapiens
Source: miEAA, NPInter precursor

microRNAs (1):
- hsa-mir-196a-2

microRNA set: HMGCR
